ZNF778 (zinc finger protein 778)
Homo sapiens, ChEA3 tissue library, cervix

Content: genes co-expressed with the factor in samples of this tissue

Co-expressed genes (300):
CROCCP3, H3C6, GALNT16, ZNF573, FER1L5, RUNDC3A, RP11-568K15.1, C2orf92, SEPTIN7P2, GBGT1, MRPS31P5, RPL23AP87, SLC28A2, NANOS1, YIPF4, GRIN2A, OR2A25, PRSS3P3, RP11-212D3.2, RP11-74C1.2, ZNF765, CA5B, RPSAP35, OR5B10P, GTF2IP12,
ZNF345, SCIMP, PRSS3P2, ZNF785, C12orf60, RBM4B, PDXDC2P, ADCY2, MED28P8, RP11-502F1.2, NUDT3, ACSM3, SERHL2, RP11-241I20.4, BMS1P17, UBE2Q2P2, RAB40B, OR8B8, DFFB, CCDC200, CPT2, SLC68A1, AC007040.11, XKR4, IGKV1-35,
CTC-352P4.1, OR5BC1P, RP11-815I9.3, AAMDC, LCE3A, MYOZ3, FAM166AP2, PLA2G15, LINC00674, RBMY2BP, RPL21P109, SERPINA15P, OR2AT1P, MALRD1, ATP6AP1L, OR1D3P, SYP, KCNB1, GHRL, CEP164P1, FHAD1, FSD2, TMEM231, IGLV3-24, ZNF839,
AC008132.13, PGCKA1, UHRF2P1, CTC-312O10.2, HOXB13, ZC3H6, RP11-10F11.2, IFT38, OR5H6, RP11-350E12.6, RP4-710L4.2, CCDC192, KCNE3, ITIH5, GAN, VXN, RP13-644M16.4, VN1R40P, TAL1, OR5G3, SEMA4G, RP11-226E21.4, ZNF761, RP3-449O17.1, AC093642.5,
PGM5P2, ZNF154, FAM153CP, OR7E25P, TMED6, AF213884.1, HMBOX1, SLC25A34, RP11-74M13.6, CTD-3088G3.8, ASRGL1, ING5, OR1R1, RP11-506B6.7, LRRC37A3, AC000095.12, METTL21EP, PARGP1, NUDT7, CFAP91, FAM153A, R3HDM2, RP11-330M2.4, ZNF383, FGD5,
FRG1HP, ADRA1A, USP17L1, RP1-283E3.4, VN1R34P, HAPSTR1, SPATA19, PRKAB1, OR5H7P, ZNF19, RPS10P14, RP11-6L6.2, RP11-368J21.3, RP11-142C4.5, CHST6, SSUH2, FAM166AP4, TIE1, ACYP2, AC005154.7, TPRG1, NDUFV3, DDX25, PA2G4P4, ZNF44,
TRBV11-3, HERC2P4, EMP2, ELN, RP11-1267H10.4, CBLN4, DPPA3P3, AC171558.2, SAXO2, RASA4B, AGAP7P, THAP9, FRRS1L, OR10G2, TRAJ54, CHST12, PREX2, AC007327.6, RP11-179A10.3, KCNN3, COQ10A, DEFA5, TRAJ37, RP11-810K23.6, TPTEP1,
TULP4, GSTM5P1, ZNF891, MAGI2, RP11-368M16.7, GTF2IP7, ATP2C2, IGKV1D-37, POM121L9P, CCDC180, IGKV1OR2-11, IGKV1OR2-9, UBOX5, AC007237.2, MYLK4, OR8B10P, RPH3AL, RPS4Y1, RP11-756A22.7, TRAV8-5, SERTAD4BP, RP11-583F24.7, B3GALT1, RP5-867C24.1, ANXA2R,
ARSLP1, NEUROD6, PIGL, RHBDL2, RP11-849H4.2, ADIPOQ, MKRN3, NBPF5P, SLC71A3P, CHFR, ALG1L2, MT3, RSU1P2, VENTX, LRRD1, BMS1P4, NXF2, IL21R, RPS10P2, RP11-252A24.2, RGS9, SHISAL2A, CUBN, OR5H4P, IYD,
ZNF519, SUGT1, HMGN2P9, RP11-504P24.3, RP11-111F5.5, OR5AN2P, CDH12, PKD1L3, UPK1A, VENTXP7, IQANK1, ZNF969P, AC129778.2, TRGVA, CFAP92, RPS9P1, OR10Q2P, OR14K1, AC010642.2, OR7E140P, CD99P1, RP1, LSP1P3, OR5AC4P, OR5AK2,
RP11-748L13.7, SIGLEC20P, TRAV28, USP9YP14, GFOD3P, RP11-295P9.13, RP11-143N13.4, AC087499.9, AMZ1, ADH1B, ALKBH6, RPL23AP64, OR10J2P, CH17-472G23.2, AL450992.6, DCP1A, RP5-1063M23.3, AC171558.1, BEAN1, MMP24OS, XX-FW81066F1.2, CHMP4A, GUCY1A2, STXBP4, IGLC6,
OR51C1, DNAI4, BPHL, XKR5, EPB41L4A, VIPR2, SCG3, OR7E47P, ZNF596, PDZK1, NFATC3, UBXN8, CTD-2554C21.2, RP3-454G6.2, IGLV3-12, APOB, GS1-124K5.8, PEX5L, CYP4A27P, VMA12, RP11-351O2.2, KLRA1P, MISFA, SHQ1, INSYN1
